Disease: nephronophthisis 4
Species: Homo sapiens
Database: GenCC gene-disease validity submissions
Identifier: MONDO:0011752

Genes (1):
- NPHP4 (nephrocystin 4): definitive (autosomal recessive, Ambry Genetics); definitive (autosomal recessive, ClinGen) PMID:12205563 PMID:12244321; strong (autosomal recessive, Labcorp Genetics (formerly Invitae)) PMID:18076122 PMID:21866095; definitive (autosomal recessive, G2P) PMID:12244321; 1 more
